Death Receptor Signalling
Homo sapiens, Harmonizome dataset Reactome Pathways

Link: http://www.reactome.org/PathwayBrowser/#/R-HSA-73887
Set type: pathway
Association: protein-pathway associations from curated pathways
Measurement: association by literature curation

Genes (12):
- FASLG (Fas ligand)
- ADAM17 (ADAM metallopeptidase domain 17)
- FAS (Fas cell surface death receptor)
- CASP10 (caspase 10)
- TNFRSF1A (TNF receptor superfamily member 1A)
- TNFRSF10A (TNF receptor superfamily member 10a)
- CASP8 (caspase 8)
- FADD (Fas associated via death domain)
- CFLAR (CASP8 and FADD like apoptosis regulator)
- TNFRSF10B (TNF receptor superfamily member 10b)
- TNF (tumor necrosis factor)
- TNFSF10 (TNF superfamily member 10)
